Organism: Homo sapiens
Source: Probes & Drugs

Targets (15):
- LMNA (lamin A/C): biochemical pActivity 6.7
- MAPT (microtubule associated protein tau): biochemical pActivity 6.8
- ADRA2C (adrenoceptor alpha 2C): agonist; biochemical pActivity 6.85
- BLM (BLM RecQ like helicase): biochemical pActivity 8.05
- RORC (RAR related orphan receptor C): biochemical pActivity 5.0
- ADRA1D (adrenoceptor alpha 1D): biochemical pActivity 4.21
- ADRA2B (adrenoceptor alpha 2B): agonist; biochemical pActivity 5.7
- TSHR (thyroid stimulating hormone receptor): biochemical pActivity 4.5
- CYP3A4 (cytochrome P450 family 3 subfamily A member 4): biochemical pActivity 8.0
- CYP2D6 (cytochrome P450 family 2 subfamily D member 6 (gene/pseudogene)): biochemical pActivity 4.7
- PMP22 (peripheral myelin protein 22): biochemical pActivity 4.07
- CHRM1 (cholinergic receptor muscarinic 1): biochemical pActivity 4.9
- ADRA1A (adrenoceptor alpha 1A): biochemical pActivity 4.21
- ADRA1B (adrenoceptor alpha 1B): biochemical pActivity 4.21
- ADRA2A (adrenoceptor alpha 2A): agonist; biochemical pActivity 6.85

Compound: XYLAZINE
